Set: COVID19-Nsp10 protein host PPI from Krogan
Species: Homo sapiens
Database: Enrichr library COVID-19 Related Gene Sets 2021
Set type: gene sets from coronavirus studies: infection signatures, host interactors and screen hits
Resource: https://maayanlab.cloud/covid19/

Genes (14):
MAP7D1, GFER, TIMM8B, ELOC, GRPEL1, THTPA, ZYG11B, ELOB, CUL2, PPT1, RBX1, ERGIC1, AP2A2, AP2M1
